Disease: Joubert syndrome
Species: Rattus norvegicus
Database: Alliance of Genome Resources disease annotations
Description: A ciliopathy that is characterized by congenital malformation of the brainstem and agenesis or hypoplasia of the cerebellar vermis leading to an abnormal respiratory pattern, nystagmus, hypotonia, ataxia, and delay in achieving motor milestones.
Identifier: DOID:0050777
Synonyms: JBTS; Joubert syndrome and related disorders
Parent terms: is a ciliopathy; is a cerebellar disease
Child terms with annotated genes: Joubert syndrome with orofaciodigital defect (1); Meckel syndrome 10 (1); Joubert syndrome 30 (1); Joubert syndrome 31 (1); Joubert syndrome 32 (1); Joubert syndrome 33 (1); Joubert syndrome 1 (1); Joubert syndrome 10 (1); Joubert syndrome 13 (1); Joubert syndrome 14 (1); Joubert syndrome 15 (1); Joubert Syndrome 16 (1); Joubert Syndrome 17 (1); Joubert Syndrome 18 (1); Joubert Syndrome 2 (1); Joubert syndrome 20 (1); Joubert syndrome 21 (1); Joubert syndrome 22 (1); Joubert syndrome 23 (1); Joubert syndrome 24 (1); Joubert syndrome 25 (1); Joubert Syndrome 26 (1); Joubert Syndrome 27 (1); Joubert Syndrome 28 (1); Joubert syndrome 3 (1); Joubert syndrome 4 (3); Joubert syndrome 5 (1); Joubert syndrome 6 (1); Joubert syndrome 7 (1); Joubert syndrome 8 (1); Joubert syndrome 9 (1); nephronophthisis 12 (1); nephronophthisis 14 (1)
Evidence codes: IEA electronic annotation

Associated genes (13):
- B9d2 (B9 domain containing 2): implicated via orthology, IEA based on mksr-2 (Cel)
- 4933427D14Rikl (RIKEN cDNA 4933427D14 gene like): implicated via orthology, IEA based on KIAA0753 (Hsa)
- Tmem216 (transmembrane protein 216): implicated via orthology, IEA based on TMEM216 (Hsa)
- Tmem237 (transmembrane protein 237): implicated via orthology, IEA based on TMEM237 (Hsa), jbts-14 (Cel)
- Arl3 (ARF like GTPase 3): implicated via orthology, IEA based on ARL3 (Hsa)
- Tmem218 (transmembrane protein 218): implicated via orthology, IEA based on TMEM218 (Hsa)
- Zic1 (Zic family zinc finger 1): implicated via orthology, IEA based on Zic1 (Mmu)
- Cc2d2a (coiled-coil and C2 domain containing 2A): implicated via orthology, IEA based on cc2d2a (Dre)
- Togaram1 (TOG array regulator of axonemal microtubules 1): implicated via orthology, IEA based on TOGARAM1 (Hsa)
- Fam149b1 (family with sequence similarity 149, member B1): implicated via orthology, IEA based on FAM149B1 (Hsa)
- Ift74 (intraflagellar transport 74): implicated via orthology, IEA based on IFT74 (Hsa)
- Inpp5e (inositol polyphosphate-5-phosphatase E): implicated via orthology, IEA based on INPP5E (Hsa), inpp5e (Dre)
- Arl13b (ARF like GTPase 13B): implicated via orthology, IEA based on arl-13 (Cel)

Further genes annotated to more specific terms (27):
Ahi1 Armc9 B9d1 Cep104 Cep120 Cep290 Cep41 Cplane1 Cspp1 Katnip Kiaa0586 Mks1 Nphp1 Nphp4 Ofd1 Pde6d Pibf1 Rpgrip1l Sufu Tctn1 Tctn2 Tctn3 Tmem138 Tmem231 Tmem67
Ttc21b Zfp423
